Gene set: GOBP_CELLULAR_RESPONSE_TO_PHORBOL_13_ACETATE_12_MYRISTATE
Species: Mus musculus
Database: MSigDB 2026.2.Mm, GO biological process
Description: cellular response to phorbol 13-acetate 12-myristate
Exact source: GO:1904628

Members (14):
Pck1, Adam15, Prkd1, Sphk2, Pld2, Cdk4, Inhbb, Rplp0, Grip1, Fos, Map4k1, Fbp1, Btg2, Cyba
